# HUTU-80

Organism: Homo sapiens
Source: Harmonizome dataset COSMIC Cell Line Gene CNV Profiles
Set type: cell line
Association: gene-cell line associations by copy number variation of gene across cell lines
Measurement: copy number variation by microarray

Low copy number (1):
DMD
